positive regulation of stem cell differentiation
Rattus norvegicus, Gene Ontology annotations

Any process that activates or increases the frequency, rate or extent of stem cell differentiation.

Identifier: GO:2000738
Parent terms: is a positive regulation of cell differentiation; is a regulation of stem cell differentiation
Regulates: positively regulates stem cell differentiation
Child terms with annotated genes: positive regulation of cardioblast differentiation (4); positive regulation of hematopoietic stem cell differentiation (1); positive regulation of mesenchymal stem cell differentiation (5)
Aspect: biological process
Evidence codes: IEA electronic annotation; ISO sequence orthology; ISS sequence or structural similarity

Genes annotated directly (9):
- Hoxb4 (homeo box B4): involved in, ISO
- Mtch2 (mitochondrial carrier 2): involved in, ISO
- Nr5a2 (nuclear receptor subfamily 5, group A, member 2): involved in, ISS; ISO
- Nudt21 (nudix hydrolase 21): involved in, ISS; ISO
- Ptn (pleiotrophin): involved in, ISS; ISO
- Rbm24 (RNA binding motif protein 24): involved in, ISO
- Sirt6 (sirtuin 6): involved in, IEA; ISO
- Sp7 (Sp7 transcription factor): involved in, IEA; ISO
- Tcf15 (transcription factor 15): involved in, IEA; ISO

Genes annotated directly: acts upstream of or within, ISO (7):
Pwp1, Mir137, Mir100, Gsk3b, Mir34a, Vsir, Tacstd2

Further genes annotated to more specific terms (10):
- Sox9 (SRY-box transcription factor 9)
- Tgfb2 (transforming growth factor, beta 2)
- Foxc1 (forkhead box C1)
- Sox6 (SRY-box transcription factor 6)
- Dhx36 (DEAH-box helicase 36)
- Tbx5 (T-box transcription factor 5)
- Nr6a1 (nuclear receptor subfamily 6, group A, member 1)
- Nkx2-5 (NK2 homeobox 5)
- Sox5 (SRY-box transcription factor 5)
- Ltbp3 (latent transforming growth factor beta binding protein 3)
